Disease: Lipid Metabolism, Inborn Errors
Species: Homo sapiens
Database: DisGeNET, curated associations
UMLS: C0023772
Class: Disease or Syndrome

Associated genes (6):
- DECR1 (2,4-dienoyl-CoA reductase 1): score 0.30; CTD; 1 papers
- LIPC (lipase C, hepatic type): score 0.30; CTD; 3 papers
- CYP7B1 (cytochrome P450 family 7 subfamily B member 1): score 0.30; CTD; 1 papers
- PRKAG3 (protein kinase AMP-activated non-catalytic subunit gamma 3): score 0.30; CTD; 1 papers
- ABCG5 (ATP binding cassette subfamily G member 5): score 0.30; CTD; 1 papers
- SERAC1 (serine active site containing 1): score 0.30; CTD; 1 papers
